BCL2L14 (Homo sapiens): relations recorded in MSigDB transcription factor motif sets

BCL2L14 has its expression controlled by ETV4; HNF4A.